# Neutrophils, Gastrocnemius muscle

Organism: Mus musculus
Source: singleCellBase
Tissue: Gastrocnemius muscle

Markers, PMID 31462499 (3):
- Il1b (interleukin 1 beta)
- S100a8 (S100 calcium binding protein A8 (calgranulin A))
- S100a9 (S100 calcium binding protein A9 (calgranulin B))

Papers: Neutrophils promote tumor resistance to radiation therapy
